Transcription factor: Zfpm2 (zinc finger protein, multitype 2)
Species: Mus musculus
Database: DoRothEA, low-confidence levels D and E
Confidence scale: A (highest, curated) to E (lowest, predicted from motifs or co-expression)

Confidence E, positive mode of regulation (673):
1110004F10Rik, A2m, Abca6, Abca8b, Abca9, Abcc9, Abi3bp, Ablim3, Ackr3, Acss3, Adam22, Adam33, Adamts12, Adamts3, Adamts5, Adamtsl1, Adamtsl3, Adarb1, Adcy5, Adcyap1r1, Add1, Adgra2, Adgrb3, Adgrd1, Adgrl2,
Adgrl3, Aebp1, Afap1l1, Agtr1a, Agtr1b, Aida, Akap12, Akap6, Akt3, Aldh1a2, Amph, Angpt1, Angptl1, Angptl2, Angptl7, Ank2, Ank3, Ankrd40, Anks1b, Ano6, Antxr1, Antxr2, Aoc3, Apbb2, Arhgap10,
Arhgap15, Arhgap21, Arhgap24, Arhgap6, Arhgef17, Arhgef25, Armcx1, Armh4, Asap2, Aspn, Astn1, Asxl3, Atp1a2, Atp8b2, Atrnl1, Axl, Bace1, Bag2, Bbs9, BC034090, Bche, Bcl2, Bgn, Bhmt2, Bicc1,
Bmerb1, Bmper, Bmpr1a, Bmpr1b, Bmpr2, Bnc2, Boc, Bst1, C1qtnf2, C1qtnf7, C1s1, C1s2, C7, Cab39l, Cacna1c, Cacna2d1, Cadm3, Cadps2, Cald1, Calhm5, Camsap2, Cap2, Capn6, Carns1, Casq2,
Cav1, Cav2, Cavin1, Cavin2, Cc2d2a, Ccdc141, Ccdc3, Ccdc50, Ccser2, Cd109, Cd34, Cdc42bpa, Cdc42ep3, Cdh6, Cdk14, Cdk15, Cdo1, Cdon, Cep112, Cep68, Cfl2, Chrdl1, Cilp, Cldn11, Clic4,
Clip3, Cnksr2, Cnn1, Cnrip1, Cntln, Coasy, Col12a1, Col14a1, Col1a2, Col4a4, Col5a2, Col6a1, Col6a2, Col6a3, Col8a1, Colgalt2, Coro2b, Cpe, Cpeb1, Cped1, Cpq, Cpxm2, Crtap, Cryab, Csrp1,
Ctsk, Ctso, Cybrd1, Cyp2u1, Cyth3, D630003M21Rik, Daam1, Dact1, Dact3, Dapk1, Dcbld2, Dclk1, Dclk2, Dcn, Ddr2, Dennd2a, Dennd5a, Dennd5b, Dgkb, Dgkg, Diaph2, Dip2c, Dipk2a, Dixdc1, Dkk3,
Dlc1, Dlg2, Dmd, Dnajb4, Dnajc18, Dock11, Dok6, Dpt, Dpysl2, Dpysl3, Dse, Dsel, Dst, Dstn, Dync1i1, Dzip1, Ebf1, Ebf2, Ebf3, Ecm2, Eda, Edil3, Ednra, Efemp1, Efemp2,
Efna5, Efs, Egflam, Ehbp1, Eid1, Eif4e3, Elapor2, Elmo3, Eml1, Enah, Enox1, Epb41l2, Epha3, Epha5, Eps8, Erc1, Evc2, F10, F8, Fam110b, Fam13a, Fam13c, Fam171b, Fam180a, Fam20b,
Fam229b, Fap, Fat4, Fbln1, Fbln5, Fbn1, Fbxl7, Fbxo17, Fer, Fermt2, Fez1, Fgf1, Fgf10, Fgf2, Fgf7, Fgfr1, Fgl2, Fhl1, Fhl5, Fhod3, Fibin, Fign, Filip1, Filip1l, Fkbp7,
Flnc, Flrt2, Fmo2, Fmod, Foxc2, Foxp2, Fry, Fstl1, Fto, Fxyd2, Fxyd6, Fzd7, Galnt16, Gas1, Gdf10, Gfra1, Ghr, Ginm1, Glg1, Gli3, Glis3, Glp2r, Glt8d2, Gnb4, Gng12,
Golm2, Gpc3, Gpc4, Gpc6, Gpm6a, Gpm6b, Grk5, Gsdme, Gsn, Gucy1a1, Gucy1a2, Gucy1b1, Gxylt2, Heg1, Hrc, Hspb2, Hspb6, Htra1, Id4, Igf2, Igfbp6, Igfbp7, Il17d, Il33, Inpp4b,
Islr, Itga11, Itga7, Itga9, Itgbl1, Itih5, Itm2a, Itpr1, Itsn1, Jam2, Jam3, Jazf1, Jcad, Jhy, Kank2, Kat6b, Katnal1, Kcne4, Kcnt2, Kctd12, Kif13a, Kif3c, Klhl13, Klhl23, Klhl4,
Lama4, Lamc1, Larp6, Lats2, Lca5, Ldlrad4, Ldoc1, Lhfp, Lix1l, Lmo3, Lmod1, Lnp1, Lonrf2, Lox, Lpar1, Lpp, Lrch2, Lrfn5, Lrrc2, Lrrc49, Lrrc4c, Lrrk2, Lrrn4cl, Ltbp1, Ltbp2,
Ltbp4, Lum, Lurap1l, Magi2, Mamdc2, Maob, Map1b, Map2, Map7d3, Mapk10, Mark1, Matn2, Mbd5, Mbnl1, Mef2c, Meis1, Meis2, Meox2, Mettl24, Mfap4, Mfap5, Mgp, Micu1, Micu3, Mid2,
Mitf, Mmrn1, Mn1, Mpdz, Mras, Mrc2, Msrb3, Mxra8, Myadm, Myct1, Myh10, Mylk, Myoc, Myom1, Naaladl2, Nacad, Nap1l3, Nap1l5, Nav3, Nbea, Ncam1, Necab1, Nectin3, Negr1, Neo1,
Nexn, Nfia, Nfib, Nfix, Nid2, Nkain2, Nlgn1, Nova1, Nox4, Npas3, Npr2, Nr1d2, Nr2f2, Nr3c1, Nr3c2, Nrk, Nrn1, Nrp2, Nrxn3, Nt5e, Ntan1, Ntrk2, Nxph3, Ogn, Olfm1,
Olfml1, Olfml3, Omd, Osr1, Pabpc5, Palld, Pam, Pamr1, Pard3b, Parva, Pbx1, Pbx3, Pcdh18, Pcdh7, Pcdh9, Pcdha9, Pcdhb10, Pcdhb11, Pcdhb12, Pcdhb17, Pcdhb18, Pcdhb19, Pcdhb22, Pcdhb4, Pcdhb5,
Pcdhb6, Pcdhb7, Pcdhb8, Pcdhb9, Pcdhga12, Pcdhga2, Pcdhga3, Pcdhga5, Pcdhgb7, Pcolce2, Pde1a, Pde3a, Pde4dip, Pde5a, Pdgfd, Pdgfrb, Pdgfrl, Pdlim3, Pdzrn3, Pdzrn4, Pgm5, Pgr, Pik3r1, Pip4p2, Pkd2,
Pknox2, Pla2g5, Pla2r1, Plat, Plcb1, Plcb4, Plcl1, Plcxd3, Pld5, Pln, Plpp1, Plpp7, Plscr4, Plxdc2, Pmp22, Pnma2, Podn, Poglut3, Popdc1, Ppfibp1, Ppp1r12a, Ppp1r12b, Prelp, Prickle1, Prickle2,
Prkca, Prkd1, Prkg1, Prnp, Prox1, Prr16, Prrx1, Pten, Ptgis, Ptn, Ptpn13, Ptpn14, Ptpn21, Pygo1, Qki, Rab23, Rab30, Rab9b, Rad21, Radil, Rai2, Rassf8, Rbfox2, Rbm24, Rbms3,
Rbpms, Rcan2, Rdx, Reck, Reln, Rerg, Rev3l, Rftn1, Rgl1, Rgs7bp, Rhobtb3, Rnf150, Rnf180, Robo1, Rock2, Ror1, Rps6kb2, Rps6kc1, Rspo3, Rtn1, Runx1t1, Sash1, Sbf2, Scn7a, Sdc2,
Sema3a, Sema3c, Sema3d, Sema6d, Septin7, Serping1, Sertm1, Sestd1, Setbp1, Sfrp1, Sgca, Sgcb, Sgcd, Sgce, Sgms1, Sh3d19, Shisa3, Shisa4, Slc16a2, Slc35f1, Slc8a1, Slit2, Slit3, Slmap, Smarca1,
Smoc2, Snap91, Snx18, Sobp, Sod3, Sorcs2, Sox5, Sox6, Sparc, Sparcl1, Spart, Spock1, Spon1, Spry1, Spry2, Sptbn1, Srpx, Ssbp2, Ssc5d, Sspn, Ston1, Stxbp1, Stxbp2, Sulf1, Svep1,
Syne1, Syngr2, Synpo2, Syt1, Syt11, Tacc1, Tbx18, Tcaf1, Tceal3, Tceal5, Tceal6, Tceal7, Tcf21, Tcf4, Tcf7l1, Tenm3, Tgfb2, Tgfbr2, Tgfbr3, Thrb, Timp2, Timp3, Tlcd4, Tmeff2, Tmem237,
Tmem245, Tmem255a, Tmem35b, Tmem47, Tmod1, Tmtc1, Tor1aip1, Tpbg, Tro, Trpc1, Tshz2, Tshz3, Tspan4, Ttc28, Ttc7b, Tub, Tusc3, Twsg1, Txndc15, Ube2e2, Unc5c, Usp11, Ust, Uvrag, Vegfc,
Vegfd, Vgll3, Vipr2, Vstm4, Vwc2, Wasf3, Wee1, Wwc2, Yap1, Zbtb10, Zdhhc15, Zeb1, Zeb2, Zfhx3, Zfhx4, Zfp385b, Zfp423, Zfp438, Zfp521, Zfp704, Zfp9, Zfta, Zfyve9
